# autosomal recessive cerebellar ataxia

Organism: Mus musculus
Source: Alliance of Genome Resources disease annotations
Evidence codes: IEA electronic annotation

A cerebellar ataxia that has material basis in autosomal recessive inheritance.

Associated genes (2):
- Ufm1 (ubiquitin-fold modifier 1): implicated via orthology, IEA based on Ufm1 (Dme)
- Thg1l (tRNA-histidine guanylyltransferase 1-like (S. cerevisiae)): implicated via orthology, IEA based on THG1 (Sce)

Further genes annotated to more specific terms (79):
Snx25, Sptbn2, Atp8a2, Tubb5, Uba5, Tdp2, Pmpca, Trp53, Vps13d, Stub1, Ttpa, Grm1, Tubb4b, Atg5, Slc9a1, Hspa2, Atr, Tubb3, Tpp1, Prdx3, Mre11a, Bax, Vwa3b, Ifng, Ano10,
Tubb2a, Sil1, Syne1, Wwox, Snx14, Tubb4a, Wdr81, Pik3r5, Cwf19l1, Skor2, Gdap2, Il6, Hspa1b, Vps13c, Atg7, Grid2, Il2, Atcay, Tubb2b, Hspa8, Bak1, Tdp1, Trp63, Tubb6, Hdac4,
Pcna, Twnk, Vps13a, Coa7, Fxn, Hspa1l, Trp73, mt-Nd1, Agtr1a, Atm, Rubcn, Vps41, Pitrm1, Coq8a, Snx13, Bik, Ankfy1, Ca8, Tubb1, Vldlr, Coq8b, Xrcc1, Setx, Syt14, Aptx,
Sacs, Pnkp, Agtr1b, Scyl1

Identifier: DOID:0050950
Parent terms: is a autosomal recessive disease; is a cerebellar ataxia
Child terms with annotated genes: early-onset ataxia with oculomotor apraxia and hypoalbuminemia (1); Charlevoix-Saguenay spastic ataxia (2); cerebellar ataxia, impaired intellectual development, and dysequilibrium syndrome (12); autosomal recessive spinocerebellar ataxia 10 (1); ataxia-oculomotor apraxia 3 (1); Cayman type cerebellar ataxia (1); primary coenzyme Q10 deficiency 4 (2); autosomal recessive spinocerebellar ataxia 28 (1); autosomal recessive spinocerebellar ataxia 29 (1); autosomal recessive spinocerebellar ataxia 30 (1); autosomal recessive spinocerebellar ataxia 31 (1); autosomal recessive spinocerebellar ataxia 32 (1); autosomal recessive spinocerebellar ataxia 34 (1); Valence-Farazi cerebellar ataxia syndrome (1); autosomal recessive spinocerebellar ataxia 16 (1); autosomal recessive spinocerebellar ataxia 18 (1); autosomal recessive spinocerebellar ataxia 15 (1); autosomal recessive spinocerebellar ataxia 14 (1); autosomal recessive spinocerebellar ataxia 7 (1); autosomal recessive spinocerebellar ataxia 12 (1); autosomal recessive spinocerebellar ataxia 2 (1); autosomal recessive spinocerebellar ataxia 13 (1); autosomal recessive spinocerebellar ataxia 11 (1); autosomal recessive spinocerebellar ataxia 17 (1); autosomal recessive spinocerebellar ataxia 19 (1); autosomal recessive spinocerebellar ataxia 20 (3); mitochondrial DNA depletion syndrome 7 (1); Marinesco-Sjogren syndrome (1); autosomal recessive spinocerebellar ataxia 25 (1); autosomal recessive spinocerebellar ataxia 26 (1); ataxia-oculomotor apraxia 4 (1); familial isolated deficiency of vitamin E (1); autosomal recessive spinocerebellar ataxia 21 (1); autosomal recessive spinocerebellar ataxia 4 (3); autosomal recessive spinocerebellar ataxia 23 (1); autosomal recessive spinocerebellar ataxia 22 (1); autosomal recessive spinocerebellar ataxia 24 (1); autosomal recessive spinocerebellar ataxia 27 (1); autosomal recessive spinocerebellar ataxia 8 (1); ataxia telangiectasia (20); Friedreich ataxia (4); Autosomal Recessive Spinocerebellar Ataxia with Axonal Neuropathy (3)
